Spectrosome
Homo sapiens, Harmonizome dataset COMPARTMENTS Text-mining Protein Localization Evidence Scores 2025

A germline specific spherical organelle, rich in membrane skeletal proteins. Precursor to the fusome. (Gene Ontology, GO_0045170)

Link: http://amigo.geneontology.org/amigo/term/GO:0045170
Set type: cellular component
Association: protein-cellular component associations from automated text-mining of biomedical literature
Measurement: association by text-mining

Genes (333):
LGALS4, ADD3, ADD2, ADD1, DSPP, PHC3, PIWIL4, PIWIL1, PHF7, H2AZ2, UROD, WNT4, H3-5, H3-7, H3C13, H3-4, WNT6, H3C7, H3-3B, ISY1-RAB43, FZD9, CCNA1, DENND2B, CCNA2, BICD1,
FZD2, PHGDH, PARD3, FZR1, CNTROB, RPL32, GTSF1, CCNB3, GLB1, CNGA1, SETDB1, ANLN, CDH17, AGO3, TMEM97, CHEK2, FBL, SMARCA1, TULP4, SCAPER, H2BC21, JPT1, GPC1, SMARCA5, DPP7,
RANBP9, CENPS-CORT, SAMD13, PLD6, NUMB, NUMBL, SRRT, TDRD9, RAB11A, KAT5, PELO, ANK2, EGFR, NTS, CCNL2, WNT2, CTNNB1, CASP3, NANOS3, SCRIB, NANOS2, RAB6C, ANK3, G2E3, HAL,
H2AC20, H2AC19, BANF2, ANK1, SHKBP1, NOTUM, CNOT9, EIF2B2, MIB2, CNOT4, TADA2B, RBFOX1, RPS2, RPAP3, SNRPA1, AGO1, NUMA1, EIF2B1, TENT4B, TP53RK, MYC, SH3RF1, BPTF, PUM1, MAEL,
PUF60, DLG5, SH3D19, TRAT1, GSC2, TTI1, HS6ST1, AURKB, NUP98, SETD1A, CNOT1, FBF1, INSR, GTF2F1, RPS13, CDK1, TRIM66, TARBP2, BANP, CIMAP2, JTB, DICER1, EGF, MPST, LMX1A,
TUT1, TARS3, YIF1A, RPTOR, BSPH1, NANOS1, JARID2, EIF4A2, VPS18, SASS6, MAF, SSR1, TARS2, SMAD3, BANF1, SETD2, EIF4A1, H2BK1, RPS6KB2, H2BW2, H2BC12L, H2BW1, PRKG1, H2BC13, H2BC18,
H2BC14, H2BC9, H2BC26, H2BC17, TRIM71, H2BC15, H2BC3, THAP9, H2BC11, CPAP, H2BC12, H2BC4, H2BC1, PYCR1, H2BC5, TARS1, RAC2, ZBTB22, PTPRU, CTRL, NECAP2, HASPIN, L3MBTL4, SLC13A5, PDCD2L,
MLF1, EIF4E, GAS2, CBLIF, FERD3L, THAP12, SPTA1, PCNA, USP4, TMOD4, ZBED1, SULF1, DENND5B, GPC2, EMD, AXIN1, TMOD2, LIN54, ARID1B, DAAM1, TMOD3, SLC25A2, E2F2, GALK2, RANGAP1,
PGC, PHACTR2, SPTAN1, CNPY4, HSPA4, CHMP4B, LAMC1, DDX39B, MRPL55, INCENP, TDRD12, GPC5, H4C7, RPS3, TMOD1, NDC80, RFX1, RPL36, DNAJB9, RAD54L, RAB5A, GPC6, RPL10L, H4C15, TRRAP,
CSNK1G3, PACC1, KLHL10, PYDC1, COX5A, SHD, MSL3, TLE7, YBX1, VPS72, GAPDHS, PARG, RUVBL2, DNTT, E2F1, RPL39L, KDM1A, PLK1, HNRNPUL2, WDR62, ZFYVE19, INSL6, HSPG2, RCOR1, RNF20,
NECAP1, PPP1R8, GNLY, CAPN3, RPL19, DPEP2, SNW1, ATF7IP, TAF6L, MAPK8, TOP2A, CHD3, CDK2, PRICKLE4, CSH1, DNAH8, DENND5A, MSL2, RUVBL1, DENND4C, MAML2, HOXA9, MRPS2, PRICKLE3, CHMP4C,
CPEB1, RPL6, NRBP1, H2AX, PANX1, MRPL47, NR5A2, RBL1, ADAM11, ACOD1, PPP3R1, MAML3, MEIOC, CDC42, LMNB2, PIGB, CSNK1G2, SLC25A23, CDCP1, CSH2, TRIM32, NDUFA10, RANBP10, CHURC1-FNTB, KAT14,
CSNK1G1, GFER, MED13, CIRSR, ATRX, GPC4, RPL30, TAF5L, ANAPC7, RNF167, NXF2, PRICKLE2, WEE1, ATM, SRCAP, NXF2B, TMTC3, TMEM37, RPS6KB1, DENR, EIF4A3, TPR, PUM2, SMOX, DKC1,
MAML1, TEX14, DMXL1, RNF13, CDKN3, EPHA5, RAB33B, AP3B2
